# regulation of vesicle size

Organism: Homo sapiens
Source: Gene Ontology annotations
Aspect: biological process
Evidence codes: IDA direct assay; IMP mutant phenotype; ISS sequence or structural similarity

Any process that modulates the size of a vesicle.

Genes annotated directly (6):
- RIN3 (Ras and Rab interactor 3): acts upstream of or within, IDA PMID:32552912
- AP2M1 (adaptor related protein complex 2 subunit mu 1): involved in, IMP (occurs in clathrin-coated endocytic vesicle) PMID:25898166
- DNM1 (dynamin 1): involved in, ISS
- RAB22A (RAB22A, member RAS oncogene family): involved in, IMP PMID:24466322
- PICALM (phosphatidylinositol binding clathrin assembly protein): involved in, IMP (occurs in clathrin-coated endocytic vesicle) PMID:25898166
- RAB3B (RAB3B, member RAS oncogene family): involved in, IDA PMID:20007772

Further genes annotated to more specific terms (11):
BLOC1S2, BLOC1S1, ALS2, CHMP3, BORCS8, KXD1, BORCS5, SNAPIN, RAB5A, BORCS6, BORCS7

Identifier: GO:0097494
Parent terms: is a regulation of cellular component size
Child terms with annotated genes: regulation of endosome size (11)
